Organism: Homo sapiens
Source: Gene Ontology annotations
Aspect: molecular function
Evidence codes: IBA biological aspect of ancestor; IDA direct assay; IEA electronic annotation; IMP mutant phenotype; TAS traceable author statement

Genes annotated directly (18):
- CH25H (cholesterol 25-hydroxylase): enables, TAS PMID:9852097; IEA
- CYP11A1 (cytochrome P450 family 11 subfamily A member 1): enables, IEA
- CYP11B2 (cytochrome P450 family 11 subfamily B member 2): enables, TAS
- CYP17A1 (cytochrome P450 family 17 subfamily A member 1): enables, IEA
- CYP19A1 (cytochrome P450 family 19 subfamily A member 1): enables, TAS; IEA
- CYP1A1 (cytochrome P450 family 1 subfamily A member 1): enables, IBA; IEA
- CYP1A2 (cytochrome P450 family 1 subfamily A member 2): enables, IBA; IEA
- CYP1B1 (cytochrome P450 family 1 subfamily B member 1): enables, IBA; IEA
- CYP21A2 (cytochrome P450 family 21 subfamily A member 2): enables, TAS PMID:1406709; IMP PMID:16984992
- CYP27A1 (cytochrome P450 family 27 subfamily A member 1): enables, TAS PMID:9790667; TAS
- CYP2C19 (cytochrome P450 family 2 subfamily C member 19): enables, IMP PMID:18356043
- CYP2C9 (cytochrome P450 family 2 subfamily C member 9): enables, IMP PMID:18356043
- CYP2U1 (cytochrome P450 family 2 subfamily U member 1): enables, IBA
- CYP39A1 (cytochrome P450 family 39 subfamily A member 1): enables, IBA
- CYP3A4 (cytochrome P450 family 3 subfamily A member 4): enables, IMP PMID:18356043; TAS
- CYP3A7 (cytochrome P450 family 3 subfamily A member 7): enables, IDA (has input estrone; has output 2-hydroxyestrone; part of lipid hydroxylation; part of steroid metabolic process; has input estrone) PMID:14559847
- CYP46A1 (cytochrome P450 family 46 subfamily A member 1): enables, TAS PMID:10377398; IDA PMID:14640697
- CYP7B1 (cytochrome P450 family 7 subfamily B member 1): enables, IBA

Further genes annotated to more specific terms (9):
- CYP2C8 (cytochrome P450 family 2 subfamily C member 8)
- CYP2B6 (cytochrome P450 family 2 subfamily B member 6)
- CYP7A1 (cytochrome P450 family 7 subfamily A member 1)
- CYP3A43 (cytochrome P450 family 3 subfamily A member 43)
- CYP3A5 (cytochrome P450 family 3 subfamily A member 5)
- CYP24A1 (cytochrome P450 family 24 subfamily A member 1)
- CYP2R1 (cytochrome P450 family 2 subfamily R member 1)
- CYP11B1 (cytochrome P450 family 11 subfamily B member 1)
- CYP8B1 (cytochrome P450 family 8 subfamily B member 1)

GO term: steroid hydroxylase activity
Catalysis of the formation of a hydroxyl group on a steroid by incorporation of oxygen from O2.
Identifier: GO:0008395
Synonyms: steroid monooxygenase activity
Parent terms: is a monooxygenase activity
Child terms with annotated genes: cholesterol 25-hydroxylase activity (1); steroid 11-beta-monooxygenase activity (2); steroid 17-alpha-monooxygenase activity (2); steroid 21-monooxygenase activity (1); cholesterol monooxygenase (side-chain-cleaving) activity (1); steroid 7-alpha-hydroxylase activity (3); testosterone 16-alpha-hydroxylase activity (1); sterol 12-alpha-hydroxylase activity (1); vitamin D 25-hydroxylase activity (4); cholesterol 26-hydroxylase activity (1); testosterone 6-beta-hydroxylase activity (6); vitamin D 23-hydroxylase activity (2); testosterone 16-beta-hydroxylase activity (2); vitamin D 24-hydroxylase activity (3); estrogen 16-alpha-hydroxylase activity (8); estrogen 2-hydroxylase activity (9)
